Organism: Canis lupus familiaris
Source: Gene Ontology annotations
Aspect: biological process
Evidence codes: IEA electronic annotation

Genes annotated directly: involved in, IEA (4):
ACTN3 FBXO32 HDAC4 MYOG

GO term: response to denervation involved in regulation of muscle adaptation
Any process that results in a change in state or activity of a cell or an organism (in terms of movement, secretion, enzyme production, gene expression, etc.) as a result of a denervation stimulus. This process occurs as part of the regulation of muscle adaptation.
Identifier: GO:0014894
Parent terms: is a response to muscle inactivity; part of regulation of muscle adaptation
